postsynaptic recycling endosome membrane
Homo sapiens, SynGO expert annotations, shown on human orthologs

Identifier: GO:0098944
Parent terms: under postsynaptic recycling endosome
Child terms with annotated genes: anchored component of postsynaptic recycling endosome membrane (2); integral component of postsynaptic recycling endosome membrane (2)

Genes annotated directly (3):
- MYO5B (myosin VB): (Cultured neurons, Non-neuronal tissue, Over-expression, Antibody, Confocal, IP + WB/MSMS) PMID 18984164
- RAB11FIP3 (RAB11 family interacting protein 3): (Intact tissue, Antibody, Electron Microscopy) PMID 24576489
- TMUB1 (transmembrane and ubiquitin like domain containing 1): (Cultured neurons, Antibody, Confocal, Western blot, Biochemical fractionation) PMID 18665261

Further genes annotated to more specific terms (4):
TFRC, ABHD17A, ABHD17B, STX12
